# positive regulation of sequestering of calcium ion

Organism: Homo sapiens
Source: miEAA, miRPathDB GO Biological process mature

microRNAs (4):
hsa-miR-4260 hsa-let-7c-3p hsa-miR-196b-5p hsa-miR-1-3p
